# PMC3348545-NIHMS263168-supplement-3.pdf-144-LEF1 LEF1

Organism: Homo sapiens
Source: Enrichr library Rummagene transcription factors
Set type: gene sets mined from supplementary tables of open-access papers
Resource: https://rummagene.com/

Genes (44):
- ALPK1 (alpha kinase 1)
- ANK2 (ankyrin 2)
- ANXA5 (annexin A5)
- AP1AR (adaptor related protein complex 1 associated regulatory protein)
- ARSJ (arylsulfatase family member J)
- CAMK2D (calcium/calmodulin dependent protein kinase II delta)
- CASP6 (caspase 6)
- CFI (complement factor I)
- COL25A1 (collagen type XXV alpha 1 chain)
- EGF (epidermal growth factor)
- ELOVL6 (ELOVL fatty acid elongase 6)
- ENPEP (glutamyl aminopeptidase)
- ETNPPL (ethanolamine-phosphate phospho-lyase)
- EXOSC9 (exosome component 9)
- FABP2 (fatty acid binding protein 2)
- FAM241A (family with sequence similarity 241 member A)
- GAR1 (GAR1 ribonucleoprotein)
- LARP7 (La ribonucleoprotein 7, transcriptional regulator)
- LRIT3 (leucine rich repeat, Ig-like and transmembrane domains 3)
- MAD2L1 (mitotic arrest deficient 2 like 1)
- MCUB (mitochondrial calcium uniporter dominant negative subunit beta)
- MYOZ2 (myozenin 2)
- NDNF (neuron derived neurotrophic factor)
- NDST3 (N-deacetylase and N-sulfotransferase 3)
- NDST4 (N-deacetylase and N-sulfotransferase 4)
- NEUROG2 (neurogenin 2)
- OSTC (oligosaccharyltransferase complex non-catalytic subunit)
- PDE5A (phosphodiesterase 5A)
- PITX2 (paired like homeodomain 2)
- PLA2G12A (phospholipase A2 group XIIA)
- PRDM5 (PR/SET domain 5)
- PRSS12 (serine protease 12)
- QRFPR (pyroglutamylated RFamide peptide receptor)
- RPL34 (ribosomal protein L34)
- RRH (retinal pigment epithelium-derived rhodopsin homolog)
- SEC24B (SEC24 homolog B, COPII component)
- SEC24D (SEC24 homolog D, COPII component)
- SYNPO2 (synaptopodin 2)
- TIFA (TRAF interacting protein with forkhead associated domain)
- TNIP3 (TNFAIP3 interacting protein 3)
- TRAM1L1 (translocation associated membrane protein 1 like 1)
- UGT8 (UDP glycosyltransferase 8)
- USP53 (ubiquitin specific peptidase 53)
- ZGRF1 (zinc finger GRF-type containing 1)

Study: PMC3348545
